Organism: Rattus norvegicus
Source: Gene Ontology annotations
Aspect: biological process
Evidence codes: IBA biological aspect of ancestor; IEA electronic annotation; ISO sequence orthology; ISS sequence or structural similarity

Genes annotated directly (5):
- Alyref (Aly/REF export factor): involved in, ISO
- Nxf1 (nuclear RNA export factor 1): acts upstream of or within, ISO
- Nxt1 (nuclear transport factor 2-like export factor 1): acts upstream of or within, ISO
- Rbm33 (RNA binding motif protein 33): involved in, IEA; ISO
- Tpr (translocated promoter region, nuclear basket protein): involved in, ISS; ISO

Genes annotated directly: involved in, IBA (10):
Pom121, Nup62, Nup98, Nup214, Nup188, Nup155, Nup62cl, Pom121l2, Rae1, Nup153

Further genes annotated to more specific terms (58):
Chtop, Chtopl1, Da2-19, Ddx25, Ddx39a, Ddx39b, Eif4a3, Eif4e, Eny2, Fmr1, Fyttd1, Gle1, Gle1l1, Hnrnpa2b1, Iws1, LOC134485936, Magoh, Mcm3ap, Ncbp1, Ncbp2, Ncbp3, Nup107, Nup133, Nup160, Nup85,
Nup88, Nup93, Nxf2, Nxf3, Nxf5, Nxf7, Nxt2, Pabpn1, Pcid2, Phax, Poldip3, Ran, Rasl2-9, Rbm15b, Rbm8a, Sarnp, Sem1, Srsf3, Ssb, Ssbl1, Thoc1, Thoc2, Thoc2l, Thoc3, Thoc5,
Thoc6, Thoc7, Xpo1, Xpo5, Xpot, Ythdc1, Zc3h11a, Zc3h11d

GO term: RNA export from nucleus
The directed movement of RNA from the nucleus to the cytoplasm.
Identifier: GO:0006405
Synonyms: RNA export from cell nucleus; RNA export out of nucleus; RNA transport from nucleus to cytoplasm; RNA-nucleus export
Parent terms: is a RNA transport; is a nuclear export
Child terms with annotated genes: mRNA export from nucleus (59); snRNA export from nucleus (4); tRNA export from nucleus (3); pre-miRNA export from nucleus (1)
